# 2-methoxy-6-polyprenyl-1,4-benzoquinol methyltransferase activity

Organism: Danio rerio
Source: Gene Ontology annotations
Aspect: molecular function
Evidence codes: IBA biological aspect of ancestor; IEA electronic annotation; ISS sequence or structural similarity

Catalysis of the reaction: a 2-methoxy-6-all-trans-polyprenyl-1,4-benzoquinol + S-adenosyl-L-methionine = a 6-methoxy-3-methyl-2-all-trans-polyprenyl-1,4-benzoquinol + S-adenosyl-L-homocysteine + H+.

Genes annotated directly (1):
- coq5 (coenzyme Q5, methyltransferase): enables, IEA; ISS; IBA

Identifier: GO:0008425
Synonyms: 2-polyprenyl-6-methoxy-1,4-benzoquinone methylase activity; 2-polyprenyl-6-methoxy-1,4-benzoquinone methyltransferase activity; coenzyme Q biosynthesis methyltransferase activity; coenzyme Q biosynthetic process methyltransferase activity
Parent terms: is a C-methyltransferase activity
